Organism: Dictyostelium discoideum
Source: Gene Ontology annotations
Aspect: molecular function
Evidence codes: IEA electronic annotation

Genes annotated directly (1):
- hprT: enables, IEA

GO term: guanine phosphoribosyltransferase activity
Catalysis of the reaction: GMP + diphosphate = guanine + 5-phospho-alpha-D-ribose 1-diphosphate.
Identifier: GO:0052657
Parent terms: is a purine phosphoribosyltransferase activity
